dimethylargininase activity (GO:0016403)
Homo sapiens, miEAA, GO Annotations indirect mature

microRNAs (56):
hsa-miR-579-3p, hsa-miR-21-5p, hsa-miR-5693, hsa-miR-182-5p, hsa-miR-377-3p, hsa-miR-34a-5p, hsa-miR-30a-5p, hsa-miR-331-5p, hsa-miR-376b-5p, hsa-miR-548an, hsa-miR-30e-5p, hsa-miR-376c-5p, hsa-miR-6509-5p, hsa-miR-30c-5p, hsa-miR-411-5p, hsa-miR-585-5p, hsa-miR-509-3p, hsa-miR-548p, hsa-miR-221-3p, hsa-miR-216a-3p, hsa-miR-30d-5p, hsa-miR-128-3p, hsa-miR-3681-5p, hsa-miR-193b-3p, hsa-miR-183-5p,
hsa-miR-18a-3p, hsa-miR-891a-3p, hsa-miR-96-5p, hsa-miR-590-3p, hsa-miR-3128, hsa-miR-6849-5p, hsa-miR-18a-5p, hsa-miR-140-3p, hsa-miR-193a-3p, hsa-miR-30b-5p, hsa-miR-664b-3p, hsa-miR-376a-2-5p, hsa-miR-4729, hsa-miR-892b, hsa-miR-3681-3p, hsa-miR-1271-5p, hsa-miR-759, hsa-miR-4775, hsa-miR-1228-3p, hsa-miR-374b-3p, hsa-miR-936, hsa-miR-3910, hsa-miR-1261, hsa-miR-4766-3p, hsa-miR-29b-2-5p,
hsa-miR-196a-3p, hsa-miR-92a-3p, hsa-miR-5696, hsa-miR-4797-5p, hsa-miR-210-3p, hsa-miR-100-5p
